sensory epithelium regeneration
Macaca mulatta, Gene Ontology annotations

The regrowth of a sensory epithelium following its loss or destruction.

Identifier: GO:0070654
Parent terms: is a epithelium regeneration
Aspect: biological process
Evidence codes: IEA electronic annotation

Genes annotated directly (1):
- ASCL3 (achaete-scute family bHLH transcription factor 3): involved in, IEA
